Gene set: Proteinogenic Amino Acid Metabolic Process (GO:0170039)
Species: Homo sapiens
Database: Enrichr library GO Biological Process 2026
Set type: genes annotated to a Gene Ontology biological process
Resource: http://www.geneontology.org/

Genes (29):
CBS SIRT4 IYD SHMT1 CAD PRODH PSPH UCP2 ALDH4A1 GLYATL1 GLUD1 GAD2 SERINC3 TTC36 CPS1 GLYATL1B CTH SRR GAD1 GLYAT SHMT2 SERINC5 ATP7A NIT2 MSRA
ADI1 BAAT THAP4 SMS
